LINC02364
Homo sapiens, Enrichr library lncHUB lncRNA Co-Expression

Set type: genes whose expression correlates most with the named gene across public RNA-seq samples
Resource: https://amp.pharm.mssm.edu/lnchub/

Genes (100):
- ACSBG2 (acyl-CoA synthetase bubblegum family member 2)
- ACTBL2 (actin beta like 2)
- ACTL7A (actin like 7A)
- ACTL7B (actin like 7B)
- ACTL9 (actin like 9)
- ACTRT2 (actin related protein T2)
- ADAM30 (ADAM metallopeptidase domain 30)
- AKAP4 (A-kinase anchoring protein 4)
- ANKRD7 (ankyrin repeat domain 7)
- APCDD1L (APC down-regulated 1 like)
- BOD1L2 (biorientation of chromosomes in cell division 1 like 2)
- BPIFA3 (BPI fold containing family A member 3)
- C10orf53 (chromosome 10 open reading frame 53)
- C10orf62 (chromosome 10 open reading frame 62)
- C16orf78 (chromosome 16 open reading frame 78)
- C16orf82 (chromosome 16 open reading frame 82)
- C1orf185 (chromosome 1 open reading frame 185)
- C20orf173 (chromosome 20 open reading frame 173)
- CAPZA3 (capping actin protein of muscle Z-line subunit alpha 3)
- CATSPERZ (catsper channel auxiliary subunit zeta)
- CCDC42 (coiled-coil domain containing 42)
- CCDC54 (coiled-coil domain containing 54)
- CCDC70 (coiled-coil domain containing 70)
- CCT8L2 (chaperonin containing TCP1 subunit 8 like 2)
- CDH13 (cadherin 13)
- CETN1 (centrin 1)
- CIMIP4 (ciliary microtubule inner protein 4)
- CMTM2 (CKLF like MARVEL transmembrane domain containing 2)
- COL5A1 (collagen type V alpha 1 chain)
- CPA4 (carboxypeptidase A4)
- CYLC2 (cylicin 2)
- DNAJB8 (DnaJ heat shock protein family (Hsp40) member B8)
- EPPIN (epididymal peptidase inhibitor)
- FAM24A (family with sequence similarity 24 member A)
- FAM47B (family with sequence similarity 47 member B)
- FOXC2 (forkhead box C2)
- FSCB (fibrous sheath CABYR binding protein)
- GARIN3 (golgi associated RAB2 interactor family member 3)
- GK2 (glycerol kinase 2)
- H1-7 (H1.7 linker histone)
- HAS2 (hyaluronan synthase 2)
- HMGB4 (high mobility group box 4)
- IGFBP4 (insulin like growth factor binding protein 4)
- IQCF2 (IQ motif containing F2)
- IQCF3 (IQ motif containing F3)
- IRGC (immunity related GTPase cinema)
- KIF2B (kinesin family member 2B)
- KRTAP2-3 (keratin associated protein 2-3)
- LELP1 (late cornified envelope like proline rich 1)
- MEX3D (mex-3 RNA binding family member D)
- MLIP (muscular LMNA interacting protein)
- MMP12 (matrix metallopeptidase 12)
- NRG1 (neuregulin 1)
- NXN (nucleoredoxin)
- ODF1 (outer dense fiber of sperm tails 1)
- OR4K5 (olfactory receptor family 4 subfamily K member 5)
- OR9Q2 (olfactory receptor family 9 subfamily Q member 2)
- P3R3URF (PIK3R3 upstream open reading frame)
- PAPOLB (poly(A) polymerase beta)
- PDHA2 (pyruvate dehydrogenase E1 subunit alpha 2)
- PDK3 (pyruvate dehydrogenase kinase 3)
- PGK2 (phosphoglycerate kinase 2)
- PHF7 (PHD finger protein 7)
- PIMREG (PICALM interacting mitotic regulator)
- POM121L12 (POM121 transmembrane nucleoporin like 12)
- PPP3R2 (protein phosphatase 3 regulatory subunit B, beta)
- PRKACG (protein kinase cAMP-activated catalytic subunit gamma)
- PRM1 (protamine 1)
- PRM2 (protamine 2)
- PRM3 (protamine 3)
- PRR30 (proline rich 30)
- RNF151 (ring finger protein 151)
- SCP2D1 (SCP2 sterol binding domain containing 1)
- SEPTIN12 (septin 12)
- SMCP (sperm mitochondria associated cysteine rich protein)
- SPATA16 (spermatogenesis associated 16)
- SPATA19 (spermatogenesis associated 19)
- SPATA3 (spermatogenesis associated 3)
- SPEM1 (spermatid maturation 1)
- SPEM2 (SPEM family member 2)
- SPIN2B (spindlin family member 2B)
- SPPL2C (signal peptide peptidase like 2C)
- SSMEM1 (serine rich single-pass membrane protein 1)
- SUN5 (Sad1 and UNC84 domain containing 5)
- TEX38 (testis expressed 38)
- TEX44 (testis expressed 44)
- TEX51 (testis expressed 51)
- TKTL2 (transketolase like 2)
- TMCO5A (transmembrane and coiled-coil domains 5A)
- TMEM31 (transmembrane protein 31)
- TMSB4X (thymosin beta 4 X-linked)
- TNP2 (transition protein 2)
- TPD52L3 (TPD52 like 3)
- TSACC (TSSK6 activating cochaperone)
- TSSK1B (testis specific serine kinase 1B)
- UBQLN3 (ubiquilin 3)
- WNT10B (Wnt family member 10B)
- YY2 (YY2 transcription factor)
- ZNRF4 (zinc and ring finger 4)
- ZPBP (zona pellucida binding protein)
